# macrothrombocytopenia

Organism: Homo sapiens
Source: Harmonizome dataset GeneRIF Biological Term Annotations
Set type: biological term
Association: gene-biological term associations from literature-supported statements describing functions of genes
Measurement: association by literature curation

Genes (8):
ACTN1, FLNA, GP1BA, GATA1, ITGB3, ITGA2B, TUBB1, MYH9
